# Lymphoid leukemia, chronic

Organism: Homo sapiens
Source: Enrichr library PheWeb 2019
Set type: genes mapped to variants associated with a trait
Resource: http://pheweb.sph.umich.edu/

Genes (14):
- CCND2 (cyclin D2)
- BLK (BLK proto-oncogene, Src family tyrosine kinase)
- RPL10L (ribosomal protein L10 like)
- PARP11 (poly(ADP-ribose) polymerase family member 11)
- EOMES (eomesodermin)
- ASCL4 (achaete-scute family bHLH transcription factor 4)
- RGS12 (regulator of G protein signaling 12)
- GTF2I (general transcription factor IIi)
- PEPD (peptidase D)
- GTF2IRD1 (GTF2I repeat domain containing 1)
- TADA1 (transcriptional adaptor 1)
- DAB1 (DAB adaptor protein 1)
- WIPF3 (WAS/WASL interacting protein family member 3)
- CDC73 (cell division cycle 73)
